# innate immune response-activating signaling pathway

Organism: Arabidopsis thaliana
Source: Gene Ontology annotations
Aspect: biological process
Evidence codes: IDA direct assay; IEA electronic annotation; IMP mutant phenotype; TAS traceable author statement

The series of molecular signals generated by a ligand binding to its receptor that lead to the activation or perpetuation of an innate immune response.

Genes annotated directly (15):
- NUDT7 (MutT/nudix family protein): acts upstream of or within, IMP PMID:16531493
- SIZ1 (DNA-binding protein with MIZ/SP-RING zinc finger, PHD-finger and SAP domain-containing protein): acts upstream of or within, IMP PMID:17163880
- RPP1 (Disease resistance protein (TIR-NBS-LRR class) family): involved in, IMP PMID:20601497
- SAR3 (SUPPRESSOR OF AUXIN RESISTANCE 3): acts upstream of or within, IMP PMID:15772285
- RLP18 (miscRNA): involved in, IMP PMID:18434605
- GSL05 (glucan synthase-like 5): acts upstream of or within, IMP PMID:10677553
- MKS1 (MAP kinase substrate 1): acts upstream of or within, TAS PMID:15990873; IMP PMID:18650934
- AT3G51570 (Disease resistance protein (TIR-NBS-LRR class) family): involved in, IEA
- ADF4 (actin depolymerizing factor 4): acts upstream of or within, IMP PMID:19346440
- RLP23 (receptor like protein 23): involved in, IMP PMID:27251392
- TTR1 (Disease resistance protein (TIR-NBS-LRR class)): involved in, IDA PMID:25744164
- RPS4 (Disease resistance protein (TIR-NBS-LRR class) family): acts upstream of or within, IDA PMID:19132868 | involved in, IEA
- AT4G19530 (disease resistance protein (TIR-NBS-LRR class) family): acts upstream of or within, IDA PMID:19132868 | involved in, IEA
- AT5G45060 (Disease resistance protein (TIR-NBS-LRR class) family): involved in, IDA PMID:25744164; IEA
- MOS2 (D111/G-patch domain-containing protein): acts upstream of or within, IMP PMID:16271871

Further genes annotated to more specific terms (49):
- IDD4 (indeterminate(ID)-domain 4)
- RPS2
- Kin3 (Protein kinase superfamily protein)
- CST (Protein kinase superfamily protein)
- AT3G45430 (Concanavalin A-like lectin protein kinase family protein)
- AT1G06135 (uncharacterized protein)
- PRXCB (peroxidase CB)
- AT5G11410 (Protein kinase superfamily protein)
- SDF2 (stromal cell-derived factor 2-like protein precursor)
- LECRKA4.1 (lectin receptor kinase a4.1)
- AT5G25440 (Protein kinase superfamily protein)
- MAPKKK5 (mitogen-activated protein kinase kinase kinase 5)
- AT1G11960 (ERD (early-responsive to dehydration stress) family protein)
- PBS1 (Protein kinase superfamily protein)
- PK1B (protein kinase 1B)
- APK1A (Protein kinase superfamily protein)
- CHIA (chitinase A)
- SD1-29 (S-domain-1 29)
- AT1G61590 (Protein kinase superfamily protein)
- AT5G15080 (Protein kinase superfamily protein)
- AT5G35580 (Protein kinase superfamily protein)
- AT5G65600 (Concanavalin A-like lectin protein kinase family protein)
- NAK (Protein kinase superfamily protein)
- LYK3 (protein kinase family protein / peptidoglycan-binding LysM domain-containing protein)
- AT1G72540 (Protein kinase superfamily protein)
- CERK1 (chitin elicitor receptor kinase 1)
- AT2G45180 (Bifunctional inhibitor/lipid-transfer protein/seed storage 2S albumin superfamily protein)
- AT5G56460 (Protein kinase superfamily protein)
- AT3G22600 (Bifunctional inhibitor/lipid-transfer protein/seed storage 2S albumin superfamily protein)
- AT2G07180 (Protein kinase superfamily protein)
- AT5G11400 (Protein kinase superfamily protein)
- RIPK (Protein kinase superfamily protein)
- AT3G09830 (Protein kinase superfamily protein)
- AT3G28690 (Protein kinase superfamily protein)
- EFR (EF-TU receptor)
- AT3G01300 (Protein kinase superfamily protein)
- PBL1 (PBS1-like 1)
- AT2G31345 (uncharacterized protein)
- MAP3KA (mitogen-activated protein kinase kinase kinase 3)
- ATERDJ3B (DNAJ heat shock family protein)
- FLS2
- PRXCA (peroxidase CA)
- AT5G01020 (Protein kinase superfamily protein)
- ARSK1 (root-specific kinase 1)
- RPS5 (Disease resistance protein (CC-NBS-LRR class) family)
- AT5G03320 (Protein kinase superfamily protein)
- PEN3
- BIK1 (botrytis-induced kinase1)
- RLP42 (receptor like protein 42)

Identifier: GO:0002758
Parent terms: is a activation of innate immune response; is a immune response-activating signaling pathway
Child terms with annotated genes: innate immune response activating cell surface receptor signaling pathway (5); pattern recognition receptor signaling pathway (47)
